Organism: Homo sapiens
Source: Enrichr library Jensen DISEASES
Set type: genes associated with a disease
Resource: http://diseases.jensenlab.org/

Genes (108):
IGF1R, TXNIP, IAPP, CLIC1, CRTC2, ALB, RBP4, TLR4, GCG, MLXIPL, PCK2, NPY, GHRL, SERPINE1, OGT, HMOX1, PPY, ARHGAP18, ACE2, WDTC1, HMX1, SLC2A3, ABCC8, KCNJ11, ADIPOQ,
TNF, HNF1A, GCK, PTPN1, LEPR, IGFBP1, FOXO1, MAFA, APOB, POMC, NKX6-1, STAP2, NEUROD1, AGRP, CRP, IGF1, SREBF1, SLC2A1, FGF21, LPL, SLC2A4, UCP1, REN, SST, MAPK8,
NR3C1, INS, PRG4, UCP2, GCGR, AKR1B1, CCK, IL1B, GFPT2, VCAM1, HSD11B1, PPARA, SCD, XK, GLS2, HBA2, HBA1, CCL2, AKT1, FOXM1, SLC5A1, INSR, SIRT1, DPP4, GIP,
NOX4, LEP, TGFB1, ATIC, PCK1, SLC2A14, CAT, EDN1, GFPT1, G6PC1, COG2, PAX4, PPARG, SLC2A2, NEUROG3, PDX1, MTOR, IRS1, APOE, ACE, CASP3, DECR1, IRS2, JUN, RETN,
SLC5A4, NOS3, GLP1R, SLC5A2, PPARGC1A, TBC1D4, ICAM1, VEGFA

Gene list: Hyperglycemia
